# nickel cation import across plasma membrane

Organism: Aspergillus nidulans FGSC A4
Source: Gene Ontology annotations
Aspect: biological process
Evidence codes: IBA biological aspect of ancestor

The directed movement of nickel cations from outside of a cell, across the plasma membrane and into the cytosol.

Genes annotated directly (1):
- ANIA_06115 (HoxN/HupN/NixA family nickel/cobalt transporter): involved in, IBA

Identifier: GO:0098716
Synonyms: nickel cation import into cell
Parent terms: is a nickel cation transmembrane transport; is a inorganic cation import across plasma membrane
